microRNA set: GO0031047 gene silencing by rna
Species: Mus musculus
Database: miEAA, miRWalk GO mature

microRNAs (23):
- mmu-let-7a-5p
- mmu-let-7b-5p
- mmu-let-7c-5p
- mmu-miR-124-3p
- mmu-miR-125b-5p
- mmu-miR-136-5p
- mmu-miR-149-5p
- mmu-miR-15a-5p
- mmu-miR-17-5p
- mmu-miR-190a-5p
- mmu-miR-19b-3p
- mmu-miR-223-3p
- mmu-miR-26a-5p
- mmu-miR-297a-5p
- mmu-miR-301b-3p
- mmu-miR-30a-5p
- mmu-miR-30e-5p
- mmu-miR-340-5p
- mmu-miR-34b-5p
- mmu-miR-362-5p
- mmu-miR-425-5p
- mmu-miR-7b-5p
- mmu-miR-9-5p
